S-formylglutathione hydrolase activity
Dictyostelium discoideum, Gene Ontology annotations

Catalysis of the reaction: S-formylglutathione + H2O = formate + glutathione + H+.

Identifier: GO:0018738
Parent terms: is a thiolester hydrolase activity
Aspect: molecular function
Evidence codes: IBA biological aspect of ancestor; IEA electronic annotation; ISS sequence or structural similarity

Genes annotated directly (1):
- esd (S-formylglutathione hydrolase): enables, IEA; ISS; IBA
